Organism: Homo sapiens
Source: Orphanet rare diseases and associated genes

Associated genes (1):
- FLT4 (fms related receptor tyrosine kinase 4): disease-causing germline mutation(s), PMID:20301417

Disease: Milroy disease
Milroy disease is a frequent form of primary lymphedema characterized generally by painless, chronic lower-limb lymphedema found at birth or developing in the early neonatal period.
Identifier: ORPHA:79452
Parent terms: is a Congenital primary lymphedema without systemic or visceral involvement
